Gene set: GOMF_DNA_HELICASE_ACTIVITY
Species: Mus musculus
Database: MSigDB 2026.2.Mm, GO molecular function
Description: DNA helicase activity
Exact source: GO:0003678

Members (59):
Anxa1, Ascc3, Blm, Brip1, Chd1l, Chd8, Chtf18, Chtf8, Ddx11, Ddx3x, Dhx30, Dhx36, Dhx9, Dna2, Dscc1, Ercc2, Ercc3, Ercc6l, Fancm, Fbh1, G3bp1, Helb, Helq, Hfm1, Ighmbp2,
Mcm2, Mcm3, Mcm4, Mcm5, Mcm6, Mcm7, Mcm8, Mcm9, Mre11a, Nav2, Pif1, Polq, Rad50, Rad51, Recql, Recql4, Recql5, Rfc2, Rfc3, Rfc4, Rfc5, Rtel1, Ruvbl1, Ruvbl2, Setx,
Smarcal1, Supv3l1, Twnk, Upf1, Wrn, Wrnip1, Xrcc5, Xrcc6, Zgrf1
